# radial glia guided migration of cerebellar granule cell

Organism: Sus scrofa
Source: Gene Ontology annotations
Aspect: biological process
Evidence codes: IBA biological aspect of ancestor

The inward migration of postmitotic granule cells along a radial glial cell from the external granule layer to the internal granule cell layer.

Genes annotated directly (1):
- CEND1 (cell cycle exit and neuronal differentiation 1): involved in, IBA

Identifier: GO:0021933
Parent terms: is a hindbrain radial glia guided cell migration
